Organism: Danio rerio
Source: FishEnrichr library GO Biological Process 2018
Set type: genes annotated to a Gene Ontology biological process

Genes (34):
- abhd12 (abhydrolase domain containing 12, lysophospholipase)
- adcy6a (adenylate cyclase 6a)
- adcy6b (adenylate cyclase 6b)
- adgrg6 (adhesion G protein-coupled receptor G6)
- aldh1a2 (aldehyde dehydrogenase 1 family, member A2)
- bace1 (beta-secretase 1)
- chd7 (chromodomain helicase DNA binding protein 7)
- cmtm8a (CKLF like MARVEL transmembrane domain containing 8a)
- cmtm8b (CKLF-like MARVEL transmembrane domain containing 8b)
- dync1h1 (dynein, cytoplasmic 1, heavy chain 1)
- erbb2 (erb-b2 receptor tyrosine kinase 2)
- erbb3b (erb-b2 receptor tyrosine kinase 3b)
- exosc8 (exosome component 8)
- fyna (FYN proto-oncogene, Src family tyrosine kinase a)
- hycc1 (hyccin PI4KA lipid kinase complex subunit 1)
- il7r (interleukin 7 receptor)
- lama2 (laminin subunit alpha 2)
- lgi1a (leucine rich glioma inactivated 1a)
- lgi1b (leucine rich glioma inactivated 1b)
- lingo1b (leucine rich repeat and Ig domain containing 1b)
- mal2 (mal, T cell differentiation protein 2)
- mala.1 (mal, T cell differentiation protein a, tandem duplicate 1)
- mala.2 (mal, T cell differentiation protein a, tandem duplicate 2)
- malb (mal, T cell differentiation protein (MAL blood group) b)
- marveld1 (MARVEL domain containing 1)
- mbpa (myelin basic protein a)
- myrf (myelin regulatory factor)
- pard3ab (par-3 family cell polarity regulator alpha, b)
- pllp (plasmolipin)
- plp1a (proteolipid protein 1a)
- plp1b (proteolipid protein 1b)
- sec63 (SEC63 homolog, protein translocation regulator)
- sox10 (SRY-box transcription factor 10)
- tuba8l3 (tubulin, alpha 8 like 3)

Gene set: myelination (GO:0042552)
